microRNA family: miR-203a-3p.1
Species: Homo sapiens
Database: TargetScan Human 7.2
Method: predicted from conserved seed matches in 3' UTRs; 8mer sites are usually the strongest, then 7mer-m8 and 7mer-A1

Predicted targets whose best site is 7mer-a1 (209):
KDF1, RFX7, CCDC178, NEMF, KLHL14, HDX, FOXK2, TFDP2, VAPA, KCTD9, AMPD3, IL24, SGK3, KCTD16, CSRNP2, LPO, NKRF, PDAP1, NFIL3, MAPK10, MMAB, RUBCNL, CCDC148, ANGEL2, NLK,
AK4, ZDHHC20, YWHAQ, EDNRA, NBEA, MXI1, VAMP1, TNRC6C, SPARC, FAM114A1, SNAI2, RPGRIP1L, SS18L1, SCN1A, C8orf44-SGK3, HECTD1, UBR1, PHACTR4, ETV1, VSNL1, PIK3CA, ANP32E, ATP5MC3, HADHB, PRPF19,
CHORDC1, ENSG00000111780, LCOR, IVNS1ABP, FTSJ3, PRKCA, ADGRL2, SCGB2A1, RBM20, SMAD9, SIK1, PHF19, PLAGL2, DHX30, SFRP1, NUP37, ISCA2, FAM135B, ADAMTS17, STN1, TNFSF15, NUAK1, VAV3, NUDT21, MSANTD4,
MIDN, SEMA6A, DCUN1D4, NOVA1, MGAT3, CLUH, DLX5, DGCR2, CASK, GPR180, CREBRF, RUNX1T1, MSI2, CSNK1A1, CAPRIN1, CDH10, SNIP1, ZNF462, USP49, BMAL1, TMEM242, KRT35, VCAN, DICER1, TEFM,
IGFBP5, VPS37A, AP2B1, TNRC6B, RAB10, TSC22D1, GATC, TBC1D9B, PLPP3, CD180, EVI2B, CAB39, ZNF207, RAVER2, TNPO1, DYRK1A, KCNN3, KAZN, LRRC40, E2F3, NAA50, TFAP2B, CBX5, ACVR2A, CAND1,
MSL1, FOXK1, ANKRD52, CTDSPL2, OSBPL1A, ST8SIA4, PHLDA3, GLCCI1, ETS2, INSIG1, DPM1, STX16, MBNL1, ELL2, TARDBP, VTI1A, KMO, SPATS2, PTCH1, NFIB, TCF12, PLXDC2, ITGA2, WWC3, ELMOD1,
LMO4, GPAT4, DDX6, MMP24, KPNB1, ZNF608, CSN2, LIX1L, EN2, EIF4E, CLSTN2, PTP4A1, SYNC, CNTFR, IMPA1, EPC2, NRG2, ZBTB7B, SIK2, AL626787.1, C11orf91, SUSD6, PARM1, KAT6A, ACO2,
HSPA5, CLVS2, ZMYM4, BCL7A, LRATD1, NMNAT2, TPD52, TP53RK, SLC60A2, NEGR1, COL17A1, WDR37, PIN4, FAT3, GRSF1, RMND5A, GLI3, RAP1A, MAFK, KIAA0930, MAN1A2, PTPN3, PPP1CB, FKBP5, GAN,
TPT1, SRA1, NXPH3, THRB, KCNB1, WRNIP1, PPTC7, MCOLN2, SRSF10

Predicted targets whose best site is 7mer-m8 (299):
ABL2, ACO1, ACVR2B, ADAMTS3, AFF1, AFF3, AGO4, AGPAT5, AKT3, AL035425.2, ANKH, ANXA11, ANXA5, AP5M1, ARHGAP12, ARHGAP15, ARMC10, ARSB, ASPN, ATAD2, ATL2, ATM, ATP8A2, ATP8B2, ATXN7L1,
AXIN1, BAZ2B, BCL11B, BMP1, BMP2, BNC2, BNIP2, BOLA3, BRD4, BTBD7, BTRC, C1QL3, CADM2, CALM1, CAMSAP2, CASD1, CASP9, CCDC88A, CCDC9B, CD109, CDV3, CDYL2, CEMIP, CFL2, CHRDL1,
CLINT1, CLOCK, CMAS, COL25A1, CPLANE1, CREB1, CREBL2, CUL2, CXCL1, CXCL2, CYFIP2, DACH1, DCUN1D1, DCX, DDX52, DEF6, DERL2, DHTKD1, DIP2B, DNAJB14, DOCK9, DUOX2, DVL3, E2F7, EP300,
EPB41, EPB41L1, EPHA7, EPHB2, ERMP1, ETF1, FAM131A, FAM3C, FAM89A, FBXL5, FIGN, FLRT3, FNIP1, FOXN1, FOXN2, FOXP2, FRK, FRRS1L, GALNT1, GHR, GNAQ, GPR63, GPR75, GRAMD1C, GRHL3,
GRM4, GUF1, GXYLT2, HARBI1, HAT1, HBEGF, HDAC1, HDAC9, HES1, HMGA2-AS1, HNRNPAB, HOMER3, IER5, IER5L, IKZF3, IL1RAPL1, ING1, IRAG1, IRF1, IRF2BPL, ITGB3BP, IVD, JCAD, KCNJ15, KDELR1,
KIF21B, KMT2C, LCLAT1, LDHD, LINC03040, LMBRD2, LMNB2, LTBP1, LYSET, MACROD2, MAP4K4, MAPK6, MAPT, MARCHF3, MATR3, MCTS1, MED13L, MEF2D, MEIS1, MEIS2, MIA3, MINDY2, MLXIP, MON2, MOSPD1,
MPZ, MTCH2, MTRF1, MYLK, MYO1E, MYPN, MZT1, NAA15, NAV3, NCKAP1, NCOA2, NECAB1, NEK3, NOTCH2, NRK, ONECUT3, OTUD7A, PABPC1L2A, PABPC1L2B, PANK3, PARK7, PCDH17, PEX5L, PHF2, PHLDA1,
PITX2, PLCXD3, PNO1, POFUT4, PPARGC1B, PPM1D, PPP1R1C, PRDM6, PRKG1, PTBP2, PTBP3, PTPRN, PUM2, QTMAN, RABEP1, RANBP3, RAP1GAP2, RASEF, RBM47, RBM7, RER1, REV1, REV3L, RHOQ, RIMS1,
RIMS4, RNASEH2B, RNF111, ROR1, RPP14, RPRM, RPS6KA3, RRM1, RTN2, RTTN, S100PBP, SALL1, SAR1B, SCN3B, SEMA3A, SEMA3G, SERTAD3, SETBP1, SFXN5, SGMS1, SHC3, SIX4, SLAIN2, SLC23A2, SLC25A33,
SLC29A1, SLC30A7, SLC39A10, SLC4A8, SLC5A3, SLC6A6, SLF1, SMAD5, SMC2, SMIM14, SNTB2, SNX24, SOX30, SP140, SPAG9, SPIRE1, SREK1, SRI, ST13, ST8SIA2, ST8SIA5, STAG2, STARD3NL, STK17B, STRBP,
STXBP6, STYK1, SUPT3H, TACR3, TAOK1, TENT2, TESK2, TGFB3, TGFBR2, THSD7A, TLK1, TMEM167A, TMEM170A, TMEM184C, TMEM255A, TP53INP1, TPH1, TSPAN6, TSR1, TYRO3, TYW5, UBD, UHMK1, USP3, USP8,
USP9Y, VTCN1, WDR1, WDR41, WDR82, WIPF2, WIZ, WNT2B, XPO4, YAF2, YOD1, YTHDF3, ZBED3, ZBTB20, ZEB2, ZFP62, ZFYVE9, ZHX3, ZIC1, ZMAT4, ZMIZ1, ZNF423, ZNF70, ZNF703

Predicted targets whose best site is 8mer (452):
AAK1, ABCB11, ABCE1, ACADSB, ACER3, ACOT13, ADAMTS5, ADGRG2, ADK, ADPGK, ADRA2B, AFAP1L2, AFF4, AFG2A, AGAP1, AHR, AHSA2P, AIDA, AKIRIN1, AL162407.1, ALG10, ALG10B, ANKRD13C, ANKRD7, ANTXR2,
AP1G1, AP3S2, APC, APH1B, APPL1, ARHGAP42, ARHGEF39, ARID1A, ARID2, ARPIN-AP3S2, ARSJ, ASXL1, ATF2, ATG14, ATP11A, ATP1B4, AVL9, BBX, BCAR3, BCAT1, BCLAF3, BMI1, BMPR1B, BPTF, BRAP,
BROX, BTAF1, BTBD3, C4orf33, C7orf25, CAMTA1, CAPS, CARMIL1, CCDC171, CCNG1, CCNG2, CCNJ, CD302, CD84, CDC42EP3, CDC42SE2, CDH6, CDK13, CEP162, CERS6, CHD2, CHD9, CHIC1, CITED2, CLCN3,
CMC1, CNNM2, CNNM3, COL4A4, COLEC10, COMMD3-BMI1, COPS7B, CORO1C, CPEB4, CRACD, CREB3, CREBZF, CRK, CRNKL1, CSE1L, CSTF2, CTBP2, CUL1, CUL3, CYFIP1, CYP1A2, CYP24A1, DCP2, DCUN1D5, DDHD1,
DENND4C, DENND6A, DGKB, DGKH, DKK2, DLG5, DNAJB4, DNAJC10, DNAJC21, DNM1L, DNMT3A, DOCK10, DORIP1, DR1, DST, DUS4L, DUSP5, DYNLL2, DYRK2, EBF1, EBF2, EBF3, ECHDC3, EDN1, EGR3,
EIF2AK2, EIF5A2, ELK4, EML5, EMSY, ENSG00000267561, ESR1, ETS1, EXT1, FAM117B, FAM13B, FAM168A, FANCB, FAT1, FBXO30, FERRY3, FMNL2, FOSL2, FOXP1, FUBP3, FYN, GABARAPL1, GABBR2, GABRA1, GAD2,
GALNT15, GHSR, GLS, GMFB, GNG4, GON7, GPATCH1, GPC4, GPR155, GPR85, GPRC5B, GRIN2B, GUCY1A2, GXYLT1, H2AJ, H3-3A, HAPLN1, HEYL, HNRNPL, HNRNPUL2, HOOK3, HOXD3, HPS3, HSPB8, HYCC2,
IAH1, ID4, INHBA, INSYN2B, IRF4, IRS1, IRS2, ISL2, JARID2, JOSD1, KAT6B, KCMF1, KCNH6, KCNK10, KCNQ3, KDM2A, KHDRBS1, KIF2A, KLHL11, KLHL15, KPNA1, KRT1, KRT85, KYNU, LANCL3,
LARP1B, LASP1, LIN7C, LNX2, LOC403312, LPIN1, LPP, LRRC28, LRRCC1, LRRTM3, LY75, LY75-CD302, LYRM7, MACIR, MACO1, MAP3K1, MAP3K2, MAP3K21, MAP3K5, MAP4K3, MAPK8, MARVELD2, MBD5, MBNL2, MBNL3,
MCTP1, MED14, MEGF11, MFN1, MICAL2, MLANA, MMS22L, MPP3, MRE11, MRTFB, MTERF2, MYEF2, MYO5A, NAA30, NALF1, NAPEPLD, NARS1, NCALD, NDRG3, NDUFAF7, NEDD4L, NEDD9, NETO2, NFYA, NHLRC2,
NIPAL2, NKD1, NOLC1, NPR3, NR1D2, NR2F2, NR4A3, NSDHL, NSG1, NUCLEOLIN, NUFIP2, NXPH1, OPA1, OR1L8, ORC2, OSBPL8, OVOL1, PACS2, PANK1, PAPSS2, PAQR3, PARP16, PCBP2, PDE4D, PDGFD,
PHF12, PLAA, PLD1, PLEKHG3, PLG, PLSCR1, PLXNA4, PON2, PPP1R12A, PPP6R3, PRDM10, PRELID3B, PRICKLE2, PRKAA2, PRKAB1, PRKCB, PRKCI, PRORP, PROSER1, PRPS2, PRRG4, PSMG1, PSPC1, PXDN, RAB27B,
RAB30, RALB, RANBP3L, RAP2A, RAPGEF1, RAPGEF4, RASAL2, RBM24, RBM39, RBMS1, RECQL, RELCH, RFX6, RGS17, RHOJ, RIMKLA, RLIM, RNF115, RNF26, RNF34, ROBO1, ROBO2, RPL37, RPS6KA5, RSBN1,
RTKN2, RUNX2, RWDD4, SAMD15, SEC62, SEL1L, SEMA4G, SEMA5A, SERPINB10, SESTD1, SGMS2, SGTB, SH3BGR, SHH, SHISA2, SIM1, SLC12A2, SLC17A6, SLC30A6, SLC35A3, SLC39A9, SLC4A4, SLC7A14, SLC8A1, SLC9A3-OT1,
SLC9A7, SMC5, SMLR1, SMURF1, SMURF2, SOCS3, SOCS6, SOS1, SOSTDC1, SOX6, SP4, SP9, SPATA13, SPATA9, SPCS1, SPEN, SPICE1, SPRY3, SPTSSA, SRC, SRSF1, STEAP4, STRN, SUMO2, SYNCRIP,
TADA1, TADA2B, TAF3, TAF5, TAL2, TBCEL, TCF4, TCIM, TDRD6, TEDDM1, TENM1, TENT4B, TFCP2L1, TFF3, TGFB2, THBS2, TIAL1, TLL2, TMED8, TMEM100, TMEM192, TMEM248, TMEM252, TMEM37, TMEM69,
TMOD2, TNC, TOGARAM2, TOX3, TRAT1, TRIM33, TRIM71, TRMT1L, TRPS1, TRPV3, TSC22D2, TSKU, TTC39A, TTLL7, TWF1, TYRP1, UBE2K, UBN2, UBP1, UCHL5, UGCG, UMAD1, UPF2, USP15, VCPIP1,
VEGFC, VGLL4, VIRMA, VWA3B, WAC, WWC2, XKR4, XKR7, XRN2, YARS2, ZBTB46, ZC3H12D, ZC4H2, ZCCHC14, ZEB1, ZFHX4, ZFP1, ZMYM2, ZMYND11, ZNF148, ZNF197, ZNF281, ZNF292, ZNF532, ZNF597,
ZNF891, ZNRF3
